cell cortex region
Xenopus laevis, Gene Ontology annotations

The complete extent of cell cortex that underlies some some region of the plasma membrane.

Identifier: GO:0099738
Synonyms: perimembrane region
Parent terms: is a cell cortex; is a cytoplasmic region
Aspect: cellular component
Evidence codes: ISS sequence or structural similarity

Genes annotated directly (1):
- dctn1.L (dynactin subunit 1 L homeolog): located in, ISS
